Organism: Sus scrofa
Source: Gene Ontology annotations
Aspect: molecular function
Evidence codes: IEA electronic annotation

Genes annotated directly (2):
- IFNGR1: enables, IEA
- IFNGR2: enables, IEA

GO term: type II interferon receptor activity
Combining with interferon-gamma (a type II interferon) and transmitting the signal from one side of the membrane to the other to initiate a change in cell activity.
Identifier: GO:0004906
Synonyms: IFN-gamma receptor activity; IFNG receptor activity; interferon-gamma receptor activity
Parent terms: is a interferon receptor activity
